dihydropyrimidine dehydrogenase (NADP+) activity
Mus musculus, Gene Ontology annotations

Catalysis of the reaction: 5,6-dihydrouracil + NADP+ = uracil + NADPH + H+.

Identifier: GO:0017113
Synonyms: dihydropyrimidine dehydrogenase activity
Parent terms: is a oxidoreductase activity, acting on the CH-CH group of donors, NAD or NADP as acceptor
Aspect: molecular function
Evidence codes: IBA biological aspect of ancestor; IDA direct assay; IEA electronic annotation; ISO sequence orthology; ISS sequence or structural similarity

Genes annotated directly (1):
- Dpyd (dihydropyrimidine dehydrogenase): enables, IDA PMID:12651209; IDA (part of UMP catabolic process; occurs in cytosol) PMID:5472365; IDA (part of dUMP catabolic process; occurs in cytosol) PMID:5472365; IDA (part of CMP catabolic process) PMID:5472365; 6 more
